Influenza A virus (A/duck/Czechoslovakia/1956(H4N6)): curated Gene Ontology annotations
Source: UniProt-GOA
Evidence codes: ISS sequence or structural similarity

host cell cytoplasm (cellular component, GO:0030430)
- PA (Protein PA-X): located in, ISS

host cell nucleus (cellular component, GO:0042025)
- PA: located in, ISS
